GO term: positive regulation of termination of DNA-templated transcription
Species: Bos taurus
Database: Gene Ontology annotations
Description: Any process that increases the rate, frequency or extent of DNA-templated transcription termination, the process in which transcription is completed; the formation of phosphodiester bonds ceases, the RNA-DNA hybrid dissociates, and RNA polymerase releases the DNA.
Identifier: GO:0060566
Synonyms: positive regulation of DNA-dependent transcription, termination; positive regulation of DNA-templated transcription, termination; positive regulation of termination of DNA-dependent transcription; positive regulation of transcription termination, DNA-dependent
Parent terms: is a regulation of termination of DNA-templated transcription; is a positive regulation of protein-containing complex disassembly; is a positive regulation of DNA-templated transcription
Regulates: positively regulates DNA-templated transcription termination
Child terms with annotated genes: positive regulation of termination of RNA polymerase II transcription (3)
Aspect: biological process
Evidence codes: IEA electronic annotation

Genes annotated directly (1):
- SETX (senataxin): involved in, IEA

Further genes annotated to more specific terms (2):
PPP1CA, WNK1
